Organism: Gallus gallus
Source: Gene Ontology annotations
Aspect: biological process
Evidence codes: IEA electronic annotation

Genes annotated directly: involved in, IEA (22):
- BAG3 (BCL2 associated athanogene 3)
- CDH1 (cadherin 1)
- ECT2 (epithelial cell transforming 2)
- EP300 (E1A binding protein p300)
- HCLS1 (hematopoietic cell-specific Lyn substrate 1)
- HDAC3 (histone deacetylase 3)
- HYAL2 (hyaluronidase 2)
- IPO5 (importin 5)
- JUP (junction plakoglobin)
- PIK3R1 (phosphoinositide-3-kinase regulatory subunit 1)
- PIK3R2 (phosphoinositide-3-kinase regulatory subunit 2)
- PRKD1 (protein kinase D1)
- PTPN22 (protein tyrosine phosphatase non-receptor type 22)
- RAN (RAN, member RAS oncogene family)
- RBM22 (RNA binding motif protein 22)
- TARDBP (TAR DNA binding protein)
- TPR (translocated promoter region, nuclear basket protein)
- TRIM28 (tripartite motif containing 28)
- UBR5 (ubiquitin protein ligase E3 component n-recognin 5)
- ZC3H12A (zinc finger CCCH-type containing 12A)
- ZIC1 (Zic family member 1)
- ZPR1 (ZPR1 zinc finger)

GO term: positive regulation of protein import into nucleus
Any process that activates or increases the frequency, rate or extent of movement of proteins from the cytoplasm into the nucleus.
Identifier: GO:0042307
Synonyms: positive regulation of protein import into cell nucleus; positive regulation of protein transport from cytoplasm to nucleus; positive regulation of protein-nucleus import; up regulation of protein import into nucleus; up-regulation of protein import into nucleus; upregulation of protein import into nucleus
Parent terms: is a regulation of protein import into nucleus; is a positive regulation of nucleocytoplasmic transport; is a positive regulation of intracellular protein transport; is a positive regulation of protein localization to nucleus
Regulates: positively regulates protein import into nucleus
